# Dppaa

Organism: Caenorhabditis elegans
Source: WormBase anatomy annotations

Embryonic cell of pedigree Dppaa.

Genes expressed here (5):
- attf-4 (AT hook-containing protein attf-4): WBPaper00040986
- pha-1 (F-box domain-containing protein;FTH domain-containing protein): WBPaper00002047
- hlh-1 (Myoblast determination protein 1 homolog): WBPaper00002044
- fkh-2 (Forkhead box protein fkh-2): WBPaper00004461
- pes-1 (Forkhead box protein pes-1): WBPaper00001926

Identifier: WBbt:0006704
Parent terms: is a body wall muscle cell from D lineage; is a embryonic cell; is a VLR
